Organism: Mus musculus
Source: Enrichr
Each entry lists genes associated with a phenotype.

Abnormal Ammon Gyrus Morphology MP:0000815: Emx2, Manba, Plxna3, Mt3, Lhx5, Tuba1a, Atp7a, Zbtb20
Abnormal CD4-positive, Alpha-Beta T Cell Number MP:0008073: Diaph1, Bcl2l11, Cxcr4, Ebi3, Nlrp3, Ackr4, Apoe, Nup210
Abnormal CD8 Positive, Alpha-Beta Intraepithelial T Cell Morphology MP:0008401: Ighm, Abcb1b, Pigr, Rorc, Ccr6, Il2
Abnormal Deiters Cell Morphology MP:0004302: Tmc1, Ednrb, Psap, Gas2, Fgfr3, Pou4f3
Abnormal GABAergic Neuron Physiology MP:0011987: Kcnt1, Iqsec2, Ecpas, CHRFAM7A, Zdhhc3, Grm2
Abnormal Golgi Vesicle Transport MP:0030949: Golga2, Lrrk2, Plp2, Arcn1, Pfn4, Yif1b
Abnormal I Band Morphology MP:0030567: Cap2, Smarcd3, Med30, Neb, Xirp1, Kalrn, Rangrf
Abnormal MHC II Cell Surface Expression On Macrophages MP:0005040: Csf2, Nup98, Stat1, Rfx5, Ifng, Ciita, HLA-DQA1
Abnormal P Wave MP:0004070: Des, Mir1a-1, Kcnq1, Rbm20, Akap10, Hnrnpa1, Tbx3
Abnormal Paneth Cell Morphology MP:0004843: Spdef, Fen1, Nrip1, Atg16l1, Hprt1, Lpo
Abnormal Peyer's Patch T Cell Area Morphology MP:0002392: Bcl3, Tnf, Ccr7, Ccr6, Nfkb1, Nfkb2, Stk4
Abnormal Purkinje Cell Mitochondrial Morphology MP:0014331: Hgsnat, Grid2, Cacna1a, Slc25a46, Bcl2l2, Pvalb
Abnormal R Wave MP:0011919: Dsp, Irx3, Pgap4, Ctsl, Rbm20, Enkd1
Abnormal Rathke's Pouch Apoptosis MP:0013352: Nog, Lhx3, Fgf10, Nkx2-1, Pitx2, Fgfr2
Abnormal Reissner Membrane Morphology MP:0006021: Kcnj10, Naglu, Ids, Slc12a2, Cys1, Atp6v1b1, Pou3f4
Abnormal ST Segment MP:0003897: Th, Kcnip2, Abcc9, Nkx2-5, Atg5, Vegfa
Abnormal Sertoli Cell Barrier Morphology MP:0020355: Cldn11, Mex3b, Bsg, Sgms1, Nf1, Orai1, Bcl2l2
Abnormal T Cell Clonal Deletion MP:0005002: Zap70, Fas, Il2rb, Fyn, Il6st, Cd40lg
Abnormal T Cell Receptor V(D)J Recombination MP:0008754: Cadm1, Lig4, Prkdc, Psmb11, Rag1, Rag2
Abnormal T Wave MP:0010505: Dsp, Kcne3, Kcnq1, Ctsl, Scn5a, Mypn, Hcn3, Vegfa
Abnormal T-helper 17 Cell Differentiation MP:0010221: Map4k3, Unc93b1, Mir155, Ackr4, Slc1a5, Rorc
Abnormal X-Y Chromosome Synapsis During Male Meiosis MP:0011751: Brme1, Zfp541, Brip1, M1ap, Mir202, Spo11, C14ORF39, Terb1
Abnormal Acute Phase Protein Level MP:0010211: Il6, Serpine2, Plau, Plat, Plg, Tfpi
Abnormal Adenohypophysis Development MP:0013337: Prop1, Sox3, B4galt1, Sox2, Nkx2-1, Pitx2
Abnormal Adrenal Gland Zona Fasciculata Morphology MP:0008294: Mc2r, B4galt1, Gramd1b, Cyp11a1, Armc5, Drd2, Abcd1, Nr3c1
Abnormal Adrenal Gland Zona Reticularis Morphology MP:0008295: B4galt1, Arid5b, Lepr, Drd2, Abcd1, Nr3c1
Abnormal Adrenal Medulla Morphology MP:0008289: Crhr1, Ret, Egln3, Adamts1, Vgf, Apoe, Sox10
Abnormal Adrenocortical Cell Morphology MP:0008291: Nnt, Cyp11a1, Slc23a2, Cyp11b1, Soat1, Pex13
Abnormal Amniotic Fluid Composition MP:0012172: Pkd1, Slc25a19, Sult1e1, Slc43a2, Emb, Slc5a3, Pkd2, Hsd11b1
Abnormal Anterior Head Development MP:0030324: Ctnnb1, Lhx1, Foxh1, Prdm15, Otx2, Dkk1, Ssbp3
Abnormal Anterior Primitive Streak Morphology MP:0012739: Crb2, Eomes, Zic3, Foxh1, Map4k4, Mixl1
Abnormal Anus Morphology MP:0005034: Gdf11, Sall4, Wnt5a, Rad23b, Hoxd13, TP63
Abnormal Appendicular Skeleton Morphology MP:0009250: Ids, Ihh, Msx2, Ccn2, Fgfrl1, Bmpr1b, Fgfr2, Kdm6b
Abnormal Arcus Anterior Morphology MP:0009879: Tbx1, Hoxd3, Kmt2a, Pcgf6, Tasp1, Tshz1, Hoxb2
Abnormal Ascending Aorta Morphology MP:0009867: Ednra, Efemp2, Foxe3, Ece1, Klf3, Fbln5
Abnormal Atrioventricular Node Conduction MP:0006141: Gjd3, Dmpk, Asph, Scn5a, Cacna1g, Nkx2-5, Tbx5
Abnormal Auditory Bulla Morphology MP:0030160: Crkl, Lmna, Pax8, Ank, Fgfr1, Isl1
Abnormal Auditory Tube Morphology MP:0003330: Lmna, Enpp1, Eya4, Chd7, Rpl38, Fbxo11
Abnormal Avoidance Learning Behavior MP:0001462: Ghr, Pde10a, Idua, Camk2a, Oprk1, Dcx
Abnormal Axial Mesoderm Morphology MP:0001684: Axin1, Ptpn11, Brca1, Otx2, Epha2, Hira, T

Collection: MGI Mammalian Phenotype Level 4 2024
